Structure: medial forebrain bundle
Species: Danio rerio
Database: Alliance of Genome Resources curated wild-type expression
Description: Tract that originates in the telencephalon lies medial to the lateral forebrain bundle and extends into the diencephalon approaching the posterior tuberal nucleus.  In embryos the tract connects cells in the ventral olfactory bulb to those in the septal area.
Identifier: ZFA:0005111
Synonyms: medial forebrain bundles
Parent terms: is a white matter
Aspect: zebrafish anatomy

Genes expressed here (1):
- kiss2 (kisspeptin 2): (Adult, immunohistochemistry) PMID:32470472
